# nuclear pore transmembrane ring

Organism: Xenopus tropicalis
Source: Gene Ontology annotations
Aspect: cellular component
Evidence codes: IBA biological aspect of ancestor

A subcomplex of the nuclear pore complex (NPC) that spans the nuclear membrane and anchors the NPC to the nuclear envelope. In S. cerevisiae, the transmembrane ring is composed of Pom152p, Pom34p, and Ndc1p. In vertebrates, it is composed of Gp210, Ndc1, and Pom121. Components are arranged in 8-fold symmetrical 'spokes' around the central transport channel. A single 'spoke', can be isolated and is sometime referred to as the Ndc1 complex.

Genes annotated directly (1):
- ndc1 (NDC1 transmembrane nucleoporin): part of, IBA

Identifier: GO:0070762
Synonyms: NDC1 complex; NDC1 subcomplex
Parent terms: is a nuclear protein-containing complex; part of nuclear pore
